# NCI-H508

Organism: Homo sapiens
Source: Harmonizome dataset Sanger Dependency Map Cancer Cell Line Proteomics
Set type: cell line
Association: gene-cell line associations by differential expression of genes across cell lines
Measurement: protein expression by mass spectrometry

cell line derived from Colorectal Carcinoma Metastasis (Cell Model Passports, SIDM00777)

Higher abundance (99):
ABHD14B, AHCY, AKAP1, ALDH1B1, ALG5, ANXA4, APTX, ARFIP1, ARHGAP26, ARHGAP5, ASL, BCCIP, CEP104, CHMP3, CHMP4B, CLN5, CRYL1, CSTB, DDAH1, DHRS11, DIAPH3, DNAJC2, DNPEP, EML4, FABP1,
FTH1, FUCA2, GART, GGCT, GLYCTK, GMDS, GTF2F1, GTF2F2, HSPH1, ITPR1, KPNA3, LGALS3, LGALS4, LGR4, MAP7, MCCC1, MIPEP, MRM1, MRPL14, MRPS31, MRPS35, MRPS7, MUC12, NDUFA3, NME2,
NOTCH4, NUBPL, PCCA, PCCB, PCYT1A, PCYT2, PNPO, POF1B, PPP1R1B, PREP, PRTFDC1, PSME3, PSMF1, PSMG3, PTBP3, PTCD3, RPL35A, RPP30, RPS11, RPS27, SBDS, SCFD1, SCLY, SERPINB1, SH3BGRL2,
SIAE, SIDT1, SLC12A2, SMAP1, SORD, SPR, SRI, SRPK1, STK24, SUCLA2, SUCLG1, SUGT1, TAS2R13, TBL1XR1, TPP2, TST, TTC38, UBE2D2, UCHL3, UFM1, VPS25, VWA8, WDR55, ZWINT

Lower abundance (99):
- ACTG1P22 (actin gamma 1 pseudogene 22)
- AHCYL1 (adenosylhomocysteinase like 1)
- AIDA (axin interactor, dorsalization associated)
- ALPK3 (alpha kinase 3)
- AMPH (amphiphysin)
- ARSB (arylsulfatase B)
- ATAD2 (ATPase family AAA domain containing 2)
- ATL3 (atlastin GTPase 3)
- BACC1 (BPTF associated chromatin complex component 1)
- BAK1 (BCL2 antagonist/killer 1)
- C19orf47 (chromosome 19 open reading frame 47)
- C1QTNF6 (C1q and TNF related 6)
- C2CD2L (C2CD2 like)
- CA12 (carbonic anhydrase 12)
- CALCOCO1 (calcium binding and coiled-coil domain 1)
- CAV1 (caveolin 1)
- CCDC85C (coiled-coil domain containing 85C)
- CDC20 (cell division cycle 20)
- CDCA2 (cell division cycle associated 2)
- CDH2 (cadherin 2)
- CDH26 (cadherin 26)
- CEP170 (centrosomal protein 170)
- CRAT (carnitine O-acetyltransferase)
- DBN1 (drebrin 1)
- DNLZ (DNL-type zinc finger)
- DRD2 (dopamine receptor D2)
- ECI2 (enoyl-CoA delta isomerase 2)
- EPS8L1 (EPS8 signaling adaptor L1)
- FGFRL1 (fibroblast growth factor receptor like 1)
- FKBP14 (FKBP prolyl isomerase 14)
- FLNA (filamin A)
- GIMAP7 (GTPase, IMAP family member 7)
- GLMP (glycosylated lysosomal membrane protein)
- GOLT1B (golgi transport 1B)
- HK1 (hexokinase 1)
- HOMER3 (homer scaffold protein 3)
- KANK2 (KN motif and ankyrin repeat domains 2)
- KBTBD2 (kelch repeat and BTB domain containing 2)
- LAMB3 (laminin subunit beta 3)
- LENG1 (leukocyte receptor cluster member 1)
- LENG9 (leukocyte receptor cluster member 9)
- LGALS1 (galectin 1)
- LGALS8 (galectin 8)
- LIMCH1 (LIM and calponin homology domains 1)
- LRIF1 (ligand dependent nuclear receptor interacting factor 1)
- LTN1 (listerin E3 ubiquitin protein ligase 1)
- LYSMD2 (LysM domain containing 2)
- MACROD1 (mono-ADP ribosylhydrolase 1)
- MAGEA4 (MAGE family member A4)
- MAN1B1 (mannosidase alpha class 1B member 1)
- MAP4K1 (mitogen-activated protein kinase kinase kinase kinase 1)
- MAP7D1 (MAP7 domain containing 1)
- MCL1 (MCL1 apoptosis regulator, BCL2 family member)
- MKRN2 (makorin ring finger protein 2)
- MOV10 (Mov10 RNA helicase)
- MTR (5-methyltetrahydrofolate-homocysteine methyltransferase)
- NAALAD2 (N-acetylated alpha-linked acidic dipeptidase 2)
- NFATC2 (nuclear factor of activated T cells 2)
- NOTCH2 (notch receptor 2)
- OR4E2 (olfactory receptor family 4 subfamily E member 2)
- OSBPL8 (oxysterol binding protein like 8)
- OXCT1 (3-oxoacid CoA-transferase 1)
- PACSIN3 (protein kinase C and casein kinase substrate in neurons 3)
- PI4K2B (phosphatidylinositol 4-kinase type 2 beta)
- PITX1 (paired like homeodomain 1)
- POGZ (pogo transposable element derived with ZNF domain)
- PPIP5K2 (diphosphoinositol pentakisphosphate kinase 2)
- PPP1R18 (protein phosphatase 1 regulatory subunit 18)
- PPTC7 (protein phosphatase targeting COQ7)
- PRAF2 (PRA1 domain family member 2)
- PRR3 (proline rich 3)
- PTPRJ (protein tyrosine phosphatase receptor type J)
- RAB5B (RAB5B, member RAS oncogene family)
- RAVER2 (ribonucleoprotein, PTB binding 2)
- RBM12B (RNA binding motif protein 12B)
- RBM38 (RNA binding motif protein 38)
- RDX (radixin)
- RGS10 (regulator of G protein signaling 10)
- RHOF (ras homolog family member F, filopodia associated)
- RRAD (RRAD, Ras related glycolysis inhibitor and calcium channel regulator)
- SCD (stearoyl-CoA desaturase)
- SERPINE2 (serpin family E member 2)
- SH3BP4 (SH3 domain binding protein 4)
- SLC12A7 (solute carrier family 12 member 7)
- SLC25A22 (solute carrier family 25 member 22)
- SLC38A1 (solute carrier family 38 member 1)
- SMCHD1 (structural maintenance of chromosomes flexible hinge domain containing 1)
- SNTB2 (syntrophin beta 2)
- SOAT1 (sterol O-acyltransferase 1)
- SOWAHC (sosondowah ankyrin repeat domain family member C)
- TARBP2 (TARBP2 subunit of RISC loading complex)
- TGS1 (trimethylguanosine synthase 1)
- TMEM245 (transmembrane protein 245)
- TXNDC15 (thioredoxin domain containing 15)
- UBE2J1 (ubiquitin conjugating enzyme E2 J1)
- VAC14 (VAC14 component of PIKFYVE complex)
- VIP (vasoactive intestinal peptide)
- VMA21 (vacuolar ATPase assembly factor VMA21)
- YTHDC1 (YTH N6-methyladenosine RNA binding protein C1)

Link: https://cellmodelpassports.sanger.ac.uk/passports/SIDM00777
